GO term: protein peptidyl-prolyl isomerization
Species: Candidozyma auris
Database: Gene Ontology annotations
Description: The modification of a protein by cis-trans isomerization of a proline residue.
Identifier: GO:0000413
Synonyms: protein proline isomerization
Parent terms: is a peptidyl-proline modification
Aspect: biological process
Evidence codes: IEA electronic annotation

Genes annotated directly: acts upstream of or within, IEA (10):
- B9J08_001328
- B9J08_000648
- B9J08_004115
- B9J08_005281
- B9J08_002099
- B9J08_003650
- B9J08_003312
- B9J08_002409
- B9J08_002142
- B9J08_002038
